Gene-disease associations from all sources, text mining included, DisGeNET
Organism: Homo sapiens
Each line gives the genes, then the name.

TF -> TRANSFERRIN SERUM LEVEL QUANTITATIVE TRAIT LOCUS 1
HFE -> TRANSFERRIN SERUM LEVEL QUANTITATIVE TRAIT LOCUS 2
TF -> TRANSFERRIN VARIANT B2 PHENOTYPE
TF -> TRANSFERRIN VARIANT Bv PHENOTYPE
TF -> TRANSFERRIN VARIANT D(CHI)
TF -> TRANSFERRIN VARIANT D1 PHENOTYPE
POLR1D -> TREACHER COLLINS SYNDROME 2
DRD3 -> TREMOR, HEREDITARY ESSENTIAL, 1
FUS -> TREMOR, HEREDITARY ESSENTIAL, 4
TENM4 -> TREMOR, HEREDITARY ESSENTIAL, 5
CTNNB1, MLH1 -> TRICHILEMMAL CYST 1
TTC37, AGK -> TRICHOHEPATOENTERIC SYNDROME 1
SKIV2L, CYP21A2 -> TRICHOHEPATOENTERIC SYNDROME 2
CCDC47 -> TRICHOHEPATONEURODEVELOPMENTAL SYNDROME
ERCC3 -> TRICHOTHIODYSTROPHY 2, PHOTOSENSITIVE
GTF2H5 -> TRICHOTHIODYSTROPHY 3, PHOTOSENSITIVE
RNF113A -> TRICHOTHIODYSTROPHY 5, NONPHOTOSENSITIVE
GTF2E2 -> TRICHOTHIODYSTROPHY 6, NONPHOTOSENSITIVE
FREM1 -> TRIGONOCEPHALY 2
TPI1 -> TRIOSEPHOSPHATE ISOMERASE MANCHESTER
GALNT3, FGF23, KL -> TUMORAL CALCINOSIS, HYPERPHOSPHATEMIC, FAMILIAL, 1
FGF23 -> TUMORAL CALCINOSIS, HYPERPHOSPHATEMIC, FAMILIAL, 2
KL -> TUMORAL CALCINOSIS, HYPERPHOSPHATEMIC, FAMILIAL, 3
RHBDF2, ROS1, SST, ADAM17, UBXN11 -> TYLOSIS WITH ESOPHAGEAL CANCER
DMD, TNF -> Tabes Dorsalis
NLRP6, IL4I1 -> Tachycardia, Atrioventricular Nodal Reentry
MTOR, SOAT1, MAGEB5 -> Tachycardia, Ectopic Atrial
ACE, REN -> Tachycardia, Ectopic Junctional
MAPT -> Tachylalia
ATP6AP2 -> Tactile Agnosia
COX1 -> Taenia saginata infection
IL1A -> Tail-biting
FBN1, KDM5C -> Talipes Calcaneovarus
GJB1, MYH7, NDRG1, COQ8A -> Talipes cavus equinovarus
FGF14, NSD1 -> Talipes valgus
CD2AP -> Talkativeness
EIF2S3, TMEM94, TLK2 -> Tall chin
NOTCH2 -> Tall lumbar vertebral bodies
TBX4 -> Talocalcaneal synostosis
CREBBP, EP300, NEK1, CHSY1, BCOR -> Talon cusp
